# DISOPYRAMIDE PHOSPHATE

Organism: Homo sapiens
Source: DGIdb

Targets (11):
- KCNH2 (potassium voltage-gated channel subfamily H member 2): DTC
- SCN10A (sodium voltage-gated channel alpha subunit 10): blocker; ChEMBL
- SCN11A (sodium voltage-gated channel alpha subunit 11): blocker; ChEMBL
- SCN1A (sodium voltage-gated channel alpha subunit 1): blocker; ChEMBL
- SCN2A (sodium voltage-gated channel alpha subunit 2): blocker; ChEMBL
- SCN3A (sodium voltage-gated channel alpha subunit 3): blocker; ChEMBL
- SCN4A (sodium voltage-gated channel alpha subunit 4): blocker; ChEMBL
- SCN5A (sodium voltage-gated channel alpha subunit 5): blocker; ChEMBL
- SCN7A (sodium voltage-gated channel alpha subunit 7): blocker; ChEMBL
- SCN8A (sodium voltage-gated channel alpha subunit 8): blocker; ChEMBL
- SCN9A (sodium voltage-gated channel alpha subunit 9): blocker; ChEMBL
